Organism: Homo sapiens
Source: miEAA, NPInter mature

microRNAs (1):
hsa-miR-106a-3p

microRNA set: RP11-762I7.4
